Organism: Mus musculus
Source: Gene Ontology annotations
Aspect: biological process
Evidence codes: IBA biological aspect of ancestor; IDA direct assay; IEA electronic annotation; ISO sequence orthology; ISS sequence or structural similarity

Genes annotated directly (4):
- Cyb561 (cytochrome b-561): involved in, IDA PMID:16256064; ISS; IBA
- Cyb561a3 (cytochrome b561 family, member A3): involved in, IBA
- Cyb561d2 (cytochrome b-561 domain containing 2): involved in, ISS; IBA; IEA; ISO
- Cybrd1 (cytochrome b reductase 1): involved in, ISS; IBA; IEA; ISO

GO term: ascorbate homeostasis
Any process involved in the maintenance of an internal steady state of ascorbate at the level of a cell.
Identifier: GO:0140576
Parent terms: is a carbohydrate homeostasis
